Gene list: TG(20:3(5Z,8Z,11Z)/22:5(4Z,7Z,10Z,13Z,16Z)/24:1(15Z))
Species: Homo sapiens
Database: Harmonizome dataset HMDB Metabolites of Enzymes
Link: http://www.hmdb.ca/metabolites/HMDB51267
Set type: metabolite
Association: protein-metabolite associations by manual literature curation
Measurement: association by literature curation

Genes (34):
PNPLA4, LIPE, MGLL, CD36, PLB1, APOB, CETP, MOGAT2, LPL, APOE, DGAT1, PNLIPRP1, CES1, CPT2, APOA5, CEL, APOA4, LIPC, PNLIP, SLC27A1, PNPLA3, CPT1A, MTTP, P4HB, LIPF,
APOC3, LIPA, PNLIPRP2, DGAT2, LIPG, APOA1, MOGAT1, CPT1B, MOGAT3
